HP_2_3_FINGER_CUTANEOUS_SYNDACTYLY
Homo sapiens, MSigDB 2026.2.Hs, Human Phenotype Ontology

2-3 finger cutaneous syndactyly. A soft tissue continuity in the anteroposterior axis between the second to the third fingers that extends distally to at least the level of the proximal interphalangeal joints. [https://orcid.org/0009-0006-4530-3154]

Exact source: HP:0001233

Members (12):
JUP LRP4 WDPCP FGFR2 SOST SLC6A11 CDH3 TBX5 GPC3 DSP FANCF SLC6A1
